Disease: lethal congenital glycogen storage disease of heart
Species: Xenopus tropicalis
Database: Alliance of Genome Resources disease annotations
Description: A glycogen storage disease characterized by glycogenosis confined to the heart, hypoglycemia and cyanosis, and has material basis in autosomal dominant inheritance of heterozygous mutation in the gene encoding the noncatalytic gamma-2 subunit of AMP-activated protein kinase (PRKAG2) on chromosome 7q36.
Identifier: DOID:0090101
Synonyms: fatal congenital hypertrophic cardiomyopathy due to glycogenosis; fatal congenital hypertrophic cardiomyopathy due to GSD; fatal congenital nonlysosomal cardiac glycogenosis; glycogen storage disease of heart; phosphorylase kinase deficiency of heart
Parent terms: is a physical disorder; is a heart disease; is a glycogen storage disease
Evidence codes: IEA electronic annotation

Associated genes (2):
- prkag2 (protein kinase, AMP-activated, gamma 2 non-catalytic subunit): implicated via orthology, IEA based on PRKAG2 (Hsa), SNF4 (Sce)
- prkag3 (protein kinase, AMP-activated, gamma 3 non-catalytic subunit): implicated via orthology, IEA based on SNF4 (Sce)
